nipple
Mus musculus, Alliance of Genome Resources curated wild-type expression

Identifier: EMAPA:36508
Parent terms: part of mammary gland
Aspect: anatomical structure

Genes expressed here (2):
- Krt2 (keratin 2): (TS28, immunohistochemistry) PMID:22509524; (TS28, immunohistochemistry) PMID:26581094
- Ltbp1 (latent transforming growth factor beta binding protein 1): (TS28, knock-in reporter) PMID:24262428
